GO term: arachidonate monooxygenase activity
Species: Bos taurus
Database: Gene Ontology annotations
Description: Catalysis of the incorporation of one atom from molecular oxygen into arachidonic acid and the reduction of the other atom of oxygen to water.
Identifier: GO:0008391
Synonyms: arachidonic acid monooxygenase activity
Parent terms: is a monooxygenase activity; is a oxidoreductase activity, acting on paired donors, with incorporation or reduction of molecular oxygen
Child terms with annotated genes: arachidonate epoxygenase activity (5)
Aspect: molecular function
Evidence codes: IEA electronic annotation

Genes annotated directly (1):
- CYP1A1 (cytochrome P450 family 1 subfamily A member 1): enables, IEA

Further genes annotated to more specific terms (5):
CYP2B39 CYP2B6 CYP2E1 CYP2F1 E1B8U6
